Uveal melanoma
Homo sapiens, miEAA, MNDR precursor

microRNAs (21):
- hsa-let-7b
- hsa-mir-34a
- hsa-mir-182
- hsa-mir-145
- hsa-mir-367
- hsa-mir-137
- hsa-mir-140
- hsa-mir-21
- hsa-mir-193b
- hsa-mir-144
- hsa-mir-9-1
- hsa-mir-34b
- hsa-mir-223
- hsa-mir-20a
- hsa-mir-143
- hsa-mir-146a
- hsa-mir-155
- hsa-mir-32
- hsa-mir-652
- hsa-mir-34c
- hsa-mir-454
